Organism: Mus musculus
Source: miEAA, miRWalk GO mature

microRNAs (13):
mmu-miR-200a-3p, mmu-miR-541-5p, mmu-miR-9-5p, mmu-miR-15a-5p, mmu-miR-34b-5p, mmu-miR-324-3p, mmu-miR-124-3p, mmu-miR-181b-5p, mmu-miR-149-5p, mmu-miR-7b-5p, mmu-miR-136-5p, mmu-miR-122-5p, mmu-miR-340-5p

microRNA set: GO0045296 cadherin binding
